AEBP1 (AE binding protein 1)
Homo sapiens, ChEA3 tissue library, ovary

Content: genes co-expressed with the factor in samples of this tissue

Co-expressed genes (300):
THBS2 COL16A1 SFRP4 ADAMTS2 LRRC15 FNDC1 PDGFRB COL8A2 LRP1 ITGA11 MMP2 PRRX1 SFRP2 COL1A2 FZD1 COL6A3 APCDD1 ANGPTL2 KIF26B COL5A3 ISLR MXRA8 COMP MMP11 CDH11
COL1A1 SPON2 MEGF6 RCN3 FBLN2 TMEM119 PHLDB1 ZNF469 MN1 LRRN2 SNED1 PLXNB1 BGN COL10A1 ASPN COL3A1 TRAPPC9 COL5A1 PLXND1 FMNL3 NOTCH4 COL6A1 COL6A2 SCUBE2 PIGL
POSTN CILP2 MAU2 CTSK CUL7 ADAM33 OBSCN ACP5 ADAMTS14 SETD1B GAS7 ELN MECP2 ISM1 LOXL1 TENM4 PDLIM3 RBM38 THY1 SPTBN2 STAB1 FUZ MYO9B PLXNB2 MAFB
MYO15B EVC F13A1 SLIT3 TSPAN9 CST3 EPPK1 NKD1 FCGR2A SERPINF1 TIMP3 ADGRA2 XYLT1 CD93 LTBP3 ITGBL1 CXCL12 SCAND3 CUL9 VWF RP11-974F13.5 FAM20C SLCO2B1 LTBP2 TMEM127
TMC5 EMILIN1 GARRE1 ANO9 TSHZ3 CYBC1 HTRA1 PLVAP TCF4 PLXDC1 SLC35E2A NAV1 C1QTNF3 WDR74 CCN4 KLF13 KIAA1217 HDAC5 CSF1R COL15A1 CTC1 GAS6 TNS2 C1QTNF5 PCDH7
IFT140 PCDH1 ADCY7 MTCL2 HHIPL1 RNPEPL1 TRANK1 SH3PXD2A KMT2D OLFML2B HYAL2 ZC3H4 ELL AKR1E2 ZNRF3 HTRA3 ADAMTS7 CARD11 LEMD2 COL12A1 MMP14 ATP9A STAG3L3 CSKMT STK11
SYNE3 AC011530.4 NOL4L SH3PXD2B SSC5D CDC5L UNC5B PPL GSN MX2 KDM2A TANGO2 NHSL2 PLXNC1 ACAP1 KLHL26 SHANK3 CABIN1 SEMA5A RP11-231C18.3 RAPGEF1 CELSR2 RBM14-RBM4 KDM2B TMEM204
ARHGEF10L GAA FBN1 PODN AXIN2 ZMIZ1 ZBTB46 CASTOR2 TYMP IL18BP DAB2IP ATP10A CXCL14 MAN2B2 AHDC1 MTERF4 NCKAP1L APLNR GAS1 SIGLEC1 CTD-2583A14.10 OLFML3 KANSL1 EEF2K ZNF75A
LDLRAD4 FBXO46 CILP PDZRN3 IL16 SKI CLEC16A FAM180B MAGED4 KATNIP GUCY1A1 LUM RABEP2 PACS2 PSD4 TBC1D16 WASH6P SOD2P1 CTD-2574D22.6 TAF1D SOX18 FBN3 DPT GABRE AP000347.2
COL11A1 MFAP4 LRRC32 PECAM1 CLDN5 LIMS2 CIITA LRRTM4 TIMM29 RP1-283E3.4 MAPK9 AP000349.1 AP000349.2 TRRAP NOP56 MYH14 CTD-2192J16.24 TTC28 SULF1 SRCAP AC127070.1 CTHRC1 SLC15A3 COLEC12 GRP
TECPR1 VGLL4 MXD4 FOXK1 C19orf48P GPR68 GTF3C1 TNK2 UBA7 OMD RP11-475C16.1 WBP1L VANGL2 HMCN1 SLC27A1 NLRC5 SPARC GGT5 TRO ANTXR1 SYTL1 IGSF9 VWA1 ITPR3 NOTCH1
ANKRD11 HES7 NID1 PRMT2IP HIC1 GASK1A RP11-1023L17.2 ADAMTS10 SMOC2 THBS3 TSHZ2 PTPRS RGS12 RP11-20I23.1 B4GALT7 RP5-877J2.1 ZFHX3 RASSF4 SLC45A4 FLCN BEND3P3 DCN ECM2 UBAP2L GXYLT2
